# modification of postsynaptic actin cytoskeleton

Organism: Rattus norvegicus
Source: Gene Ontology annotations
Aspect: biological process
Evidence codes: EXP inferred from experiment; IBA biological aspect of ancestor; IDA direct assay; IEA electronic annotation; IEP expression pattern; IMP mutant phenotype; ISO sequence orthology

Any process that modifies the structure of a postsynaptic actin cytoskeleton.

Genes annotated directly (4):
- Abi3 (ABI family, member 3): involved in, IDA (occurs in glutamatergic synapse; occurs in hippocampal formation) PMID:22485184; IEP (occurs in glutamatergic synapse; occurs in hippocampal formation) PMID:22485184; IMP (occurs in glutamatergic synapse; occurs in hippocampal formation) PMID:22485184
- Itpka (inositol-trisphosphate 3-kinase A): involved in, IDA (occurs in glutamatergic synapse; occurs in hippocampal formation) PMID:19890013; IEP (occurs in glutamatergic synapse; occurs in hippocampal formation) PMID:19890013; IMP (occurs in glutamatergic synapse; occurs in hippocampal formation) PMID:19890013
- Cttn (cortactin): involved in, IDA (occurs in glutamatergic synapse; occurs in hippocampal formation) PMID:14684878; IDA (occurs in hippocampal formation) PMID:14684878; IMP (occurs in glutamatergic synapse; occurs in hippocampal formation) PMID:14684878; IMP (occurs in hippocampal formation) PMID:14684878; 1 more
- Cfl1 (cofilin 1): involved in, EXP (occurs in glutamatergic synapse; occurs in hippocampal formation) PMID:16025109; IDA (occurs in glutamatergic synapse; occurs in hippocampal formation) PMID:16025109

Genes annotated directly: involved in, IEA; ISO (5):
- Cap1 (cyclase associated actin cytoskeleton regulatory protein 1)
- Pfn2 (profilin 2)
- Sptb (spectrin, beta, erythrocytic)
- Wasf1 (WASP family member 1)
- Wasf3 (WASP family member 3)

Genes annotated directly: involved in, ISO (4):
- Cabp1 (calcium binding protein 1)
- Ctnna2 (catenin alpha 2)
- Dixdc1 (DIX domain containing 1)
- Pfn1 (profilin 1)

Identifier: GO:0098885
Synonyms: postsynaptic actin cytoskeleton remodelling
Parent terms: is a modification of postsynaptic structure
